Organism: Homo sapiens
Source: MSigDB 2026.2.Hs, WikiPathways

Members (20):
MAPK3, HTR2A, GNAQ, GATA4, ELK4, ITPR1, HRAS, RAF1, MAPKAPK2, MAPK1, NRAS, HTR2C, RASGRF1, SRF, MAP2K1, HTR2B, MAP2K2, RASGRP1, ELK1, KRAS

Gene list: WP_SEROTONIN_RECEPTOR_2_AND_ELK_SRF_GATA4_SIGNALING
Serotonin receptor 2 and ELK SRF GATA4 signaling
Exact source: WP732
